mmu-miR-296
Mus musculus, miRecords validated targets

Validated targets (2):
- Nanog (Nanog homeobox): PMID 18806776
- Tmed9 (transmembrane p24 trafficking protein 9): PMID 22114321
